Organism: Homo sapiens
Source: Harmonizome dataset COMPARTMENTS Text-mining Protein Localization Evidence Scores
Set type: cellular component
Association: protein-cellular component associations from automated text-mining of biomedical literature
Measurement: association by text-mining

Genes (218):
TTN, NEB, MYOT, LDB3, FLNC, MYOZ1, OBSCN, TCAP, MYOZ2, TPM1, ACTN2, MYPN, NEBL, VCL, CSRP3, CRYAB, PDLIM3, MYOM2, BAG3, DMD, SYNM, ANKRD2, TNNT2, DES, MB,
TMOD4, ANKRD1, PALLD, CASQ1, MYOZ3, CASQ2, CAVIN4, RYR1, MYOG, TPM2, CMYA5, MYOD1, FHL2, ANK1, GFAP, CAPN3, GSN, PARVB, TRIM63, ANKRD23, OBSL1, CAPZA3, TNNI3, MYH6, CAPZA2,
TRIM32, CTAG2, DYSF, HSPB2, CAPZB, FBXL22, DNM2, FN1, SYNPO2, DMPK, TMBIM4, ACTA1, PDLIM5, DNAH8, PDE5A, TPM3, UNC45B, LRRC39, LMOD3, CAV3, NEXN, LIMS2, CAST, LIMS3, LRRC10,
IGFN1, RBM24, SORBS2, PYGB, PYGL, PYGM, MEF2A, CACNA1S, QDPR, FBP1, RYR2, SRF, RCAN1, ATP12A, AHNAK2, ATP4A, JPH2, ACTG1, MYH1, CNBP, PKLR, CALM3, CALM2, CALM1, FLNA,
NPPA, TMOD1, GNE, MYBPC1, LMCD1, MYL1, PKM, PFKM, SELENON, MYH7, CSN1S1, TRDN, ZYX, MYBPC3, GMEB1, ILK, MYL3, USP13, CSNK1A1, ACTN1, STAC3, FHL1, KCNE5, CAPN2, BBOX1,
CCR10, CALD1, MEX3D, SCN4A, NRAP, MYOM3, FPGT, ARHGEF3, RBM20, FBXO32, MGAM, TRIM54, MYL2, SULT2B1, MAP1LC3C, SMYD2, GATA4, KCNE4, ACHE, CACNA2D1, PDLIM1, MTM1, MYF5, ZRANB2, BAG1,
MPV17L, SGCD, ELP1, ENO3, CFL2, NES, NFATC4, MYO1A, PDLIM2, CTSS, SRC, BAG2, AKAP7, DAG1, FTL, PDE4DIP, MYO18B, FTH1, AHNAK, ANXA6, SPTB, LIM2, SRI, RTN2, CMKLR2,
GJA1, SPTBN1, OR10T2, TAGLN3, PROK2, YIPF1, BMP10, ACP3, TNNI2, FKTN, XIRP1, CDH2, PAX7, HK1, TRIM55, COPB2, PGM5, RAVER1, XIRP2, MMP28, SMYD1, CKM, TNNT1, MIR22, PRKD1,
ITGB1, MSTN, LPA, BCHE, DST, RACK1, SIVA1, S100A1, ZFPM1, MYEF2, GLE1, ATP2A2, FMN1, ARHGEF25, TMOD3, CTU2, LMNA, SPEG

Gene list: i band
A region of a sarcomere that appears as a light band on each side of the Z disc, comprising a region of the sarcomere where thin (actin) filaments are not overlapped by thick (myosin) filaments; contains actin, troponin, and tropomyosin; each sarcomere includes half of an I band at each end. (Gene Ontology, GO_0031674)
